Organism: Xenopus tropicalis
Source: Gene Ontology annotations
Aspect: biological process
Evidence codes: IBA biological aspect of ancestor

Genes annotated directly (1):
- ubr4 (ubiquitin protein ligase E3 component n-recognin 4): involved in, IBA

GO term: cytoplasm protein quality control
The chemical reactions and pathways resulting in the breakdown of misfolded proteins in the cytoplasm, which are either targeted to cytoplasmic proteasomes for degradation or protected by chaperones to shield thermosensitive proteins from degradation until conditions allow disaggregation and refolding.
Identifier: GO:0140455
Parent terms: is a protein quality control for misfolded or incompletely synthesized proteins
